Transcription factor: ZHX3 (zinc fingers and homeoboxes 3)
Species: Homo sapiens
Database: DoRothEA, low-confidence levels D and E
Confidence scale: A (highest, curated) to E (lowest, predicted from motifs or co-expression)

Confidence E, negative mode of regulation (549):
AARD, AASS, ABCC2, ABHD2, ACACB, ACAT1, ACOT2, ACSF2, ACVR1, ADAMTS15, ADARB1, ADCY3, ADD1, ADH1B, ADH5, ADI1, ADRA1B, AFF2, AGAP1, AGL, AGTR1, AHNAK, AKT3, ANGPTL1, ANGPTL3,
ANKFY1, ANKRD33B, ANKRD40, AOX1, APBB2, APCDD1, APOB, APPL2, ARHGAP1, ARHGAP10, ARHGAP35, ARHGAP6, ARHGEF26, ARMC8, ASB13, ASCC1, ASH1L, ATAT1, ATG13, ATL3, ATP1A2, ATRN, ATXN1L, AXIN2, BACE1,
BAZ1B, BBS12, BCL2L13, BCL2L2, BHLHE40, BRD3, BRINP2, C14orf132, C1orf21, C1RL, C6orf89, C8orf88, CA2, CAB39L, CACNB2, CALCOCO2, CALD1, CARMIL1, CARNMT1, CASC3, CASP1, CBX6, CBX7, CCDC69, CCDC9B,
CCN5, CD163, CD300LG, CD99L2, CDC42EP1, CDC42EP4, CDS2, CDYL, CEACAM1, CEACAM4, CELF2, CEP350, CERS6, CES1, CFL2, CHRDL1, CHURC1, CITED2, CKS1B, CKS2, CLIP3, CNR1, CORO6, CREBBP, CROT,
CRTAP, CSDE1, CSK, CTDSPL, CTIF, CUTC, CYP2U1, DAAM2, DAG1, DCAF6, DDX24, DENND1A, DHRS1, DIPK1A, DIXDC1, DSE, DSEL, DSTN, DSTYK, DTNA, DTX2, DYM, DYNC1H1, DYNC1I1, EEF2K,
EGFR, EIF2AK4, EIF4EBP2, EIF4G3, EML1, ENOX2, EPM2A, ERC1, ETNK2, ETV7, EXTL3, F8, FAF1, FAM110A, FAM168A, FAM168B, FAT4, FBN1, FBXO21, FBXO30, FBXO32, FERMT2, FHIP2A, FIBIN, FIGN,
FKBP5, FOXK1, FOXN3, FOXO1, FSTL1, FTO, FYCO1, G0S2, GALNT15, GALNT2, GDF15, GDPD3, GFOD1, GINM1, GLG1, GNAZ, GOLGB1, GPATCH8, GPR107, GREB1L, GYG1, H2AC8, H2BC11, H2BC18, H2BC21,
H2BC26, H2BC5, H4C9, H6PD, HACL2, HBEGF, HDAC4, HERC1, HERC2, HERPUD2, HEXIM1, HIF3A, HLF, HNRNPUL1, HOOK2, HRCT1, HSPB7, HSPG2, HTATSF1, ICA1L, IFT54, IK, ING2, INKA2, INMT,
INPP5A, IP6K1, IP6K3, IPO9, IQCE, IRF7, IRF9, ISM1, ITGA1, ITGA5, ITGA9, ITSN1, IVNS1ABP, JADE1, JADE2, JCAD, KANK1, KANK2, KCNB1, KCNIP3, KCNMA1, KCTD18, KIAA0513, KIF13A, KIF1C,
KIF3B, KIFBP, KIRREL1, KLF13, KLF15, KLF7, KLF9, KLHL10, KLHL21, KLHL29, KLHL42, LAMA2, LAMC1, LARGE1, LATS2, LDB3, LDLRAD4, LIFR, LIMK2, LIN52, LMOD1, LPIN1, LPP, LSM7, LYPLA2,
MACF1, MAMDC2, MAN1A2, MAOA, MAP1B, MAP3K3, MAPKAP1, MARCKS, MAVS, MBTPS1, MCFD2, MECP2, MEF2A, MEF2D, MEGF8, MFGE8, MICAL2, MIF4GD, MITF, MOAP1, MRTFB, MTCL2, MTM1, MTOR, MTSS1,
MXD4, MXI1, MYZAP, NACC2, NADK2, NANOS1, NBR1, NDRG2, NEXN, NF2, NFATC3, NFE2L1, NFIA, NFIC, NFKB2, NFYB, NID1, NKD1, NLRX1, NOCT, NPR2, NPTX2, NRARP, NSD1, NT5DC3,
NUAK1, NUDT16, OBSL1, OCRL, OLAH, OMD, OPN1SW, OSBPL1A, OSTF1, OTUD7B, PACSIN2, PALLD, PARD3, PARN, PARVA, PCDHGC3, PCYT1B, PDGFRA, PDK2, PDK3, PDZRN3, PER1, PEX11A, PEX19, PFKM,
PHF19, PIAS1, PIGS, PIK3IP1, PIK3R1, PIP5K1C, PITPNA, PITPNM3, PLCD3, PLEK2, PLPP1, PLPP5, PLXNA4, PLXNB1, PNMT, PNP, POFUT1, POLB, POLR1H, POLR3H, POPDC1, PPFIBP2, PPM1B, PPP1CB, PPP4R1,
PRDM11, PRELP, PRKAA1, PRKAG2, PRKAR2A, PRKCA, PRKD1, PRKN, PRODH, PSKH1, PSMB9, PSMC5, PSME2, PTBP3, PTCH1, PTH1R, PTPN11, PTPN14, PTPN21, PTPRB, PTPRG, PTPRM, RAB31, RAB40A, RAB4A,
RAB7B, RABGAP1, RAD21, RAD51B, RAI2, RASGRP2, RASL10B, RASSF4, RBM15B, RERE, REV3L, RGMA, RIMS3, RND1, RNF115, RNF13, RNF150, RNF19B, RNF216, RNF26, ROCK1, ROCK2, RPS6KA2, RPTOR, RTF1,
RTL6, RXRA, SALL2, SAMHD1, SAP30L, SBDS, SCN7A, SCRN1, SCUBE1, SEC22C, SEMA4A, SENP2, SERINC3, SETD1B, SETD7, SFRP5, SH3BP4, SH3D19, SH3RF3, SH3YL1, SHC3, SIN3A, SKI, SLC16A12, SLC25A18,
SLC35E3, SLC38A11, SLC44A1, SLC44A2, SLC45A1, SLC48A1, SLC50A1, SLC9D1, SMARCD2, SMCO4, SNAP29, SNX29, SON, SORBS1, SORT1, SOX13, SOX5, SPARCL1, SPATA6L, SPOCK1, SRSF8, SSH2, ST3GAL1, STAMBPL1, STIM1,
STON1, SUN2, SUSD5, SVIL, SYNC, SZRD1, TACC1, TACR2, TBC1D1, TBC1D16, TBC1D2B, TBCEL, TCEAL1, TCEAL3, TCEAL4, TEAD1, TECPR2, TFDP2, TGFBR3, TGFBRAP1, TGOLN2, THRA, THUMPD1, TIMP3, TIMP4,
TLCD4, TLN1, TLN2, TMEM109, TMEM129, TMEM192, TMEM245, TMEM252, TMEM43, TMEM86A, TMIGD3, TMOD1, TMT1A, TMTC1, TMX4, TNFRSF18, TNFSF13B, TNS1, TOB2, TOM1L1, TOR1AIP1, TOX2, TPM1, TRAF2, TRIM69,
TRIP12, TSC22D3, TSLP, TTC23, TTPAL, TXNIP, TXNRD1, UBA6, UBE4B, UBN1, UBXN10, UCK1, ULK2, USP34, USP44, USP53, USP54, UVRAG, VAPB, VCL, VEGFA, VEZF1, VIT, VKORC1L1, VPS13D,
VSIG4, WASF2, WASF3, WBP1L, WDR19, WDR81, WNK3, ZBED3, ZBTB16, ZBTB47, ZBTB8A, ZCCHC24, ZEB1, ZFHX3, ZFYVE9, ZKSCAN2, ZMIZ1, ZMYND11, ZNF106, ZNF275, ZNF287, ZNF641, ZNF689, ZNF778
